# hydroxyethylthiazole kinase activity

Organism: Arabidopsis thaliana
Source: Gene Ontology annotations
Aspect: molecular function
Evidence codes: IDA direct assay; IEA electronic annotation

Catalysis of the reaction: 5-(2-hydroxyethyl)-4-methylthiazole + ATP = 4-methyl-5-(2-phosphoethyl)-thiazole + ADP + 2 H+.

Genes annotated directly (1):
- AT3G24030 (hydroxyethylthiazole kinase family protein): enables, IDA PMID:23816351; IEA

Identifier: GO:0004417
Parent terms: is a kinase activity; is a phosphotransferase activity, alcohol group as acceptor
